Organism: Homo sapiens
Source: Enrichr library BioPlex 2017
Set type: proteins that physically interact with the named protein or belong to its complex
Resource: http://bioplex.hms.harvard.edu/

Genes (42):
RNASEH1, EIF2B1, KBTBD6, RSPRY1, RBM23, C1QBP, ZZEF1, RRP1, LSM14B, WDR54, DHX57, TOR1A, PRRC2A, HIKESHI, ZNF593, ZMYM4, RCAN1, FAF1, BAG1, ZNF430, RPL36AL, MRM3, RNF220, PHF10, GTF3C2,
CTNNBL1, CLPX, CACTIN, LBR, RBM26, RBM27, HECTD3, CLN5, KBTBD7, INSR, ZFP91, ZNF579, CHCHD2P9, YY1AP1, JUN, ATF6, ZNF638

Set: CLEC3A
